# PML

Organism: Homo sapiens
Source: miEAA, NPInter mature

microRNAs (9):
hsa-miR-1246, hsa-miR-18a-3p, hsa-miR-2054, hsa-miR-218-2-3p, hsa-miR-22-3p, hsa-miR-3198, hsa-miR-378a-5p, hsa-miR-4320, hsa-miR-874-3p
